Disease: NEURODEVELOPMENTAL DISORDER WITH OR WITHOUT VARIABLE MOVEMENT OR BEHAVIORAL ABNORMALITIES
Species: Rattus norvegicus
Database: Rat Genome Database disease ontology annotations
Description: This disease is an autosomal dominant disorder characterized by mildly to severely impaired intellectual development and, in some patients, movement abnormalities consisting of tremors, cerebellar ataxia, or extrapyramidal symptoms.
Identifier: DOID:9007317
Synonyms: NEDMAB
Parent terms: is a Neurodevelopmental Disorders; is a Motor Disorders
Evidence codes: ISO sequence orthology

Genes annotated directly (1):
- Kcnn2 (potassium calcium-activated channel subfamily N member 2): ISO from OMIM; ISO from ClinVar PMID:16002581
